Set: Kidney-L2-Macula Densa
Species: Homo sapiens
Database: Enrichr library Azimuth 2023
Set type: marker genes of a cell type
Resource: https://azimuth.hubmapconsortium.org/

Genes (9):
- BBOX1 (gamma-butyrobetaine hydroxylase 1)
- CALCR (calcitonin receptor)
- DEPTOR (DEP domain containing MTOR interacting protein)
- ERBB4 (erb-b2 receptor tyrosine kinase 4)
- ITGB6 (integrin subunit beta 6)
- PAPPA2 (pappalysin 2)
- PKP4 (plakophilin 4)
- PPFIA2 (PPFI scaffold protein A2)
- TMPRSS4 (transmembrane serine protease 4)
